malignant hyperthermia
Xenopus tropicalis, Alliance of Genome Resources disease annotations

A muscle tissue disease that is characterized by a drastic and uncontrolled increase in skeletal muscle oxidative metabolism, which overwhelms the body's capacity to supply oxygen, remove carbon dioxide, and regulate body temperature and that has material basis in heterozygous mutation in the ryanodine receptor gene (RYR1) on chromosome 19q13. Manifestations of malignant hyperthermia (MH) are precipitated by certain volatile anesthetics (i.e., halothane, isoflurane, sevoflurane, desflurane, enflurane), either alone or in conjunction with a depolarizing muscle relaxant (specifically, succinylcholine).

Identifier: DOID:8545
Synonyms: anesthesia hyperthermia; anesthesia related hyperthermia; anesthesia related hyperthermias; malignant hyperpyrexia; malignant hyperpyrexia due to anesthesia; malignant hyperpyrexias
Parent terms: is a autosomal dominant disease; is a muscle tissue disease; is a Postoperative Complications; is a Hyperthermia; is a Intraoperative Complications
Child terms with annotated genes: congenital myopathy 13 (1); contractures, pterygia, and spondylocarpotarsal fusion syndrome (3); King Denborough syndrome (1)
Evidence codes: IEA electronic annotation

Associated genes (4):
- cacna1s (calcium channel, voltage-dependent, L type, alpha 1S subunit): implicated via orthology, IEA based on CACNA1S (Hsa)
- cacng1 (calcium channel, voltage-dependent, gamma subunit 1): implicated via orthology, IEA based on CACNG1 (Hsa)
- ryr1 (ryanodine receptor 1 (skeletal)): implicated via orthology, IEA based on Ryr1 (Mmu), unc-68 (Cel); IEA based on RYR1 (Hsa)
- ryr3 (ryanodine receptor 3): implicated via orthology, IEA based on unc-68 (Cel)

Further genes annotated to more specific terms (4):
chrng tpm2 LOC100495065 stac3
